Gene list: regulation of stem cell proliferation (GO:0072091)
Species: Drosophila melanogaster
Database: FlyEnrichr library GO Biological Process 2018
Set type: genes annotated to a Gene Ontology biological process

Genes (24):
key, mtd, pnt, E(z), Rel, E(spl)mdelta-HLH, numb, erm, brm, lin-28, wg, Pez, HDAC1, klu, E(spl)mbeta-HLH, brat, N, wdp, Mmp2, pan, E(spl)mgamma-HLH, btd, pros, dpn
